Organism: Homo sapiens
Source: Rat Genome Database disease ontology annotations
Evidence codes: ISO sequence orthology

Genes annotated directly (4):
- PDGFB (platelet derived growth factor subunit B): ISO PMID:10947943
- FGF2 (fibroblast growth factor 2): ISO PMID:10947943
- NOTCH1 (notch receptor 1): ameliorates, ISO PMID:30886104
- DLL4 (delta like canonical Notch ligand 4): treatment, ISO PMID:34256844

Disease: Surgical Wound
An incision made during a surgical procedure.
Identifier: DOID:9000713
Synonyms: Surgical Incision; Surgical Incisions; Surgical Wounds
Parent terms: is a Wounds and Injuries
